# negative regulation of trichome patterning

Organism: Arabidopsis thaliana
Source: Gene Ontology annotations
Aspect: biological process
Evidence codes: IBA biological aspect of ancestor; IGI genetic interaction; IMP mutant phenotype

Any process that stops, prevents or reduces the frequency, rate or extent of trichome patterning.

Genes annotated directly (6):
- AT3G56390 (WRKY transcription factor-like protein): acts upstream of or within, IMP PMID:29335898
- ETC1 (Homeodomain-like superfamily protein): involved in, IGI PMID:15063185; IGI PMID:15584952
- ETC2 (Homeodomain-like superfamily protein): involved in, IMP PMID:15604688
- GAI (GRAS family transcription factor family protein): involved in, IGI with RGA1 PMID:11606552; IBA
- RGA1 (GRAS family transcription factor family protein): involved in, IGI with GAI PMID:11606552; IMP PMID:11606552; IBA
- TCL2 (Homeodomain-like superfamily protein): acts upstream of or within, IMP PMID:22168948

Identifier: GO:1900033
Synonyms: down regulation of trichome pattern biosynthesis; down regulation of trichome pattern formation; down regulation of trichome spacing; down-regulation of trichome pattern biosynthesis; down-regulation of trichome pattern formation; down-regulation of trichome spacing
Parent terms: is a negative regulation of cell communication; is a negative regulation of signaling; is a negative regulation of multicellular organismal process; is a regulation of trichome patterning
Regulates: negatively regulates trichome patterning
